Transcription factor: NAC058 (AT3G18400) (part 1 of 4)
Species: Arabidopsis thaliana
Database: AGRIS AtRegNet

DAP-seq targets, PMID 27203113 (9719):
AT1G74330, AT3G10760, HSF4, AT5G52220, NP1, AT2G30840, AT1G35537, ARI6, AT3G12020, SYTC, AT5G18525, AT4G14315, AT2G15830, AT4G17660, HIR2, AT4G37030, AT1G63350, CYSB, AT3G03890, AT3G29375, EMB2758, AT5G27510, ATMS1, AT3G58570, AT4G18630,
COW1, AT3G19274, AT1G64320, GSL12, AT1G36070, AT4G17150, AT1G31300, UBQ11, FLS3, AT5G37550, 4CL5, AT2G18980, AT5G56570, CNGC12, AT1G28610, BGAL15, TLP5, AT5G60310, AT1G50210, LUP5, AT3G49230, AT2G13700, AT2G36540, AT1G31950, AT1G14600,
SAHH2, WRKY20, AT4G15430, AVA-P4, MLH1, AT5G24180, AT1G65710, AT4G09870, AT5G02760, AT3G25545, AT1G56390, KEA4, AT2G21200, AT2G20560, AT3G18410, AT3G20980, TOP1BETA, AT1G48745, CRK5, BBX31, PP2-A8, AT4G01810, RAP, GAE3, AT2G03500,
AT2G05294, AT4G30400, GPAT6, CYP96A7, TDF1, CRF11, AT2G19750, DBE1, AT3G28270, AT5G65533, RABA4B, VIP1, AT5G51560, AT1G07040, NAC100, AT5G33285, FTIP1, NAC090, AT2G23067, GTE2, AT1G15140, AT5G26330, AT1G33660, AT4G03200, MEE45,
AT3G12900, AT1G23000, AT3G58820, AT5G62280, AT1G77260, AT1G61890, AT1G65850, SFH12, AT1G14345, AT5G44380, AT4G14480, MYB305, AT3G62070, AT5G45320, AT3G60510, AT4G33170, AT2G17320, YY1, CHX12, AT1G36622, AT5G44220, BSK1, AT1G67340, AT1G14890, PLDBETA2,
MIR163, AT5G13181, AT3G04184, AT1G12855, AT1G55240, AT5G05900, AT1G10640, MTPB1, DML3, PHT1;4, CLE16, AT3G11150, AT5G08250, AT5G57887, AT3G04250, AT5G41300, 5-FCL, PnsL2, AT5G63087, emb1513, SUT2, AT2G36485, AT5G21005, AT2G16140, AT2G39360,
AT5G46500, ELF9, CRK12, AT2G18340, DGL, AT5G53220, AT5G62420, CYP94B2, AT4G05160, AT5G37980, AT1G51120, AT2G45300, AT3G55810, RGLG4, AT1G35350, FLA11, GA3OX2, AT1G14686, AT3G25597, AT5G17130, RIP2, AT2G29870, BGLU46, AT3G03880, COL5,
AT3G59450, PI4K GAMMA 1, SEC14, SCRM2, MSL3, ARO1, AT5G49690, EER4, PCAP1, AT4G25330, BBD1, sks15, AT5G13370, AT5G47550, AT2G05500, AT5G23870, GSTF12, ZFP4, AT5G53775, AT5G57730, WAT1, ABCG35, AT5G06130, AT2G44380, AT2G44220,
AT5G57391, AT3G07280, PPH, AT1G32090, AT3G22690, MTPA1, AT2G29670, SUS1, AT5G34841, AT4G39530, A/N-InvF, AT1G29600, AT2G43700, SZF1, EPR1, AT4G16920, AT5G57770, APRR4, LOV1, AT4G22120, AT1G44830, AT3G60420, AAE7, AT3G04000, AT5G29210,
AT5G30207, AT1G29580, BR6OX1, AT4G11770, ATLP-1, AT5G20940, AT5G33350, NCED2, BGLU31, BGLU25, AT2G16530, EDA12, AT3G62890, AT3G60670, CRP4, NAC010, AT2G10450, MYB87, AT4G32950, PRB1, SNRK2.10, UMAMIT17, AT1G05670, ATCHX1, KLCR2,
AT4G23340, AT4G14780, ACX2, AT5G16090, RGF2, AT4G39320, UBC20, AT3G45480, AT5G41550, ADC2, AT3G24450, COBL1, AT2G06760, AT3G59440, NAKR3, SPHK2, HCC1, AT3G59850, AT5G07475, AT1G11100, LCV3, ESC, AT5G19810, ABCA7, AT5G49120,
AT1G03220, DBR1, AT1G29240, NST-K1, CYP89A2, AT3G30160, RHS12, MAKR4, AT3G21680, EGY2, AT1G49260, GSTU4, XGD1, CYP71B32, AT3G62790, HPL1, HEC3, AT4G10410, AT2G44390, AT2G44670, PYD1, AT3G04360, NSH3, MYR2, AT5G53480,
AT5G48210, AT1G52700, AT1G67700, CAP1, AT4G31180, AT1G68820, AT1G70160, AT3G01490, AT5G43120, AT3G56260, LAS1, AT1G17495, AT4G19980, AT2G42450, CAT3, AT3G32964, AT4G32510, AT2G04790, AT1G55760, AT1G78230, AT5G42053, ERH3, AT2G17000, CLE44, BGLU7,
MAPKKK21, AT3G48344, AT2G35430, AT3G45570, emb2191, AT5G11830, AT3G30727, TPR1, AT5G64430, YUC9, AT5G18550, AT3G29010, AT1G64560, AT1G48510, AT1G26140, AT1G56040, AT5G11090, CIP8, SOS2, BIM2, UNE14, AT4G03824, AT3G22730, WRKY29, AT5G57790,
CLPP4, AT4G05430, AT3G05470, CESA6, CB5-C, AT5G59400, AT3G26010, AT5G19729, AT5G11325, AT1G35830, AT3G61678, AT1G13200, CEL3, AT5G06330, TBL3, BBX10, SCRL17, PRR5, LCR16, SKP2B, DEG9, AT1G04890, AT3G57970, AT5G11990, JLO,
AT1G78520, DJ1B, SCN1, CSN5A, RHS8, AT4G02480, AT3G30145, MYBR1, AT3G44840, DOF6, hemb2, CDC48B, AT2G32470, AT5G66220, AT3G45930, BGAL5, GH9C3, AT5G28160, AT4G10540, CER1, AT4G29710, UBQ10, UMAMIT35, AT3G46070, EMB3113,
AT2G02870, AT4G20160, AT1G30455, AT1G55604, GID1C, RLM3, BASS2, TRFL2, AT3G01472, ABCG28, AT2G45910, PAN, WRKY8, AT4G31830, AT1G76270, AT4G03876, AT2G42990, AT1G20320, AT5G52270, AT5G38310, XYL1, CMPG1, DOF1, AT5G65305, AT3G04200,
HINT 2, EMS1, AT1G20360, TGA10, AT3G12130, AT2G28870, PUP1, AT1G42980, AT1G66290, AT1G60890, FAB1, VPS26A, AT2G39860, ATSYTF, AT4G26880, AT2G35730, AT3G19920, AT3G16370, NAC052, DOF2, AT3G11490, AT2G15300, AT5G53588, UPL7, AT1G68850,
AT5G54400, AT4G01030, AT5G62900, AT5G57080, AT2G29300, ATCSLA15, AT4G11290, AT2G27980, MAPKKK20, AT2G46455, AT5G56850, AT1G62130, AT1G03720, ARA12, AT1G49280, PSEUDOSRKA, AT5G28145, AT1G51410, TIFY8, AT1G36890, AT2G14810, HUB2, AT4G04745, AT3G21570, AT3G54790,
AT1G27050, AT2G27940, LOX5, BZIP49, AT1G04280, KING1, GATB, AT1G50280, NEF1, CYP77B1, AT4G28020, AT5G64490, AT2G07635, AT2G26490, M17, AT2G45180, VSR6, AT1G22550, AT4G12275, ABI1, BCAT-1, PPI1, AT1G78420, AT4G01860, NAC086,
AT3G42830, AT4G31615, AT1G63480, GSO2, MIR172d, GLR2.7, AT5G47060, AT3G11500, LRR XI-23, AT3G24615, AT1G62690, AT5G38790, AT5G08270, CUC1, AT3G30520, AGP23, ABCB2, ACO2, AT5G03550, AT2G47250, MYB107, TAF11b, AT1G38140, AT3G06640, AT1G57790,
GCL2, AT1G25240, AT5G61880, CASP5, CRK16, AT5G37475, HDA2, CYP705A15, GATA23, AT4G13330, AT5G03620, CYCB2;4, AT1G22870, AT5G67200, AT3G48390, AT2G26130, AT5G27460, AT5G59020, AT3G44810, AT3G11460, eEF-1Bb1, AT3G12955, PHYLLO, PYL4, AT4G06548,
IGMT1, AT2G04190, AT2G26850, AT3G58050, AT3G20510, EMB3103, AT5G20800, PAB3, AT-IE, CEL5, RBK1, SGR2, AT1G34580, JP630, AT3G29310, AT1G70470, AT2G43590, AT4G03290, AT2G41610, AGO7, AT2G39110, AT4G31640, RIC4, ENA, RIP3,
scpl23, AT1G64380, AT2G36940, TBL27, AT1G28040, AT2G37800, GLT1, AT1G27260, IOS1, AT4G14368, AT3G50160, UNE17, AT3G59620, AT1G03390, IRE1-1, ZIP8, PLA-I{beta]2, AT3G10980, AT1G69580, BGLU24, DAN1, AT1G19390, EBS1, AT5G12420, WIH3,
BUBR1, AT1G18265, WAG1, AT1G70209, SOL1, IAA18, GSTU1, AT5G60680, MYB65, SPL4, TPR7, AT1G19530, AGP13, TT10, GA2OX4, AT4G33985, SULTR3;1, AT5G46877, AT1G63750, AT1G67910, WRI1, bZIP, AT3G21340, AT4G38825, LAC3,
AAE15, NAP1;4, AT2G14200, TPS10, ROP9, AT3G11350, AT4G11540, SAM-2, HXK1, AT5G61990, AT4G30730, AT1G77885, AT5G18260, AT5G03810, RTFL1, AT4G07460, RCAR1, AT2G18780, AT4G36520, CDEF1, AT5G51670, AT1G26320, ABCG38, SEC, AT4G04423,
RGXT3, AT4G19370, AT4G13230, AT4G11175, AT1G06475, AT5G54300, SDH4, MIF1, ZIP3, AT1G21960, AT3G07870, AT1G63530, AT3G23175, AT1G43910, AT5G16920, AT5G67620, AT2G36410, FUR1, AT4G25800, AT3G30705, XTH18, AT1G43040, AT5G50120, AT1G33320, AT5G51140,
PRK3, IMS1, AT4G11570, AT3G50295, GAD5, AT3G30250, AT5G16100, EXL4, ETT, AT4G08655, AT4G00525, AT5G48940, AT2G28080, AT1G47680, AT3G32925, AT5G56560, BCAT3, AT5G32072, TPR8, AT3G45420, AT5G62580, HA9, AT5G62730, AT4G22785, PBP1,
AT2G27950, AT2G31520, AT4G16230, AT1G35255, PEN2, CLE10, AT5G35200, AT1G21580, AT1G68620, AT3G05810, AT1G48430, AT3G46160, CYP71B26, AT1G47530, AT5G05020, CTEXP, AT5G28210, AT3G30122, ROPGEF14, AT5G13610, AT5G47229, AT1G78010, CEP1, AGB1, AT1G66553,
AT3G16555, AT5G20440, GSTU18, AT1G36110, AT3G06920, AT1G28020, AT4G18870, NIP5;1, ALF5, CYP705A23, AT4G04750, AT4G07720, CIPK21, AT5G40590, AT1G27160, PUM14, AT2G03200, AT5G18320, AT2G21920, AT4G05310, AT4G36945, AT3G26350, AT3G28790, AT5G11242, KEU,
RGP4, PMSR4, AT1G23640, AT1G55690, MYB55, AT5G11130, WRKY35, MYB120, AT2G04220, AT5G45360, AT2G34230, AT3G11385, UGP1, AT1G51035, AT2G14846, AT4G16235, AT5G23510, AT2G17210, SMO2-1, AT5G47740, AT2G17590, AT1G76010, OLEO2, NDB2, AT4G13860,
CLPP5, AT2G02835, ACD6, AT5G02990, iqd32, PP2-B15, AT5G04310, AT2G30830, AT2G14370, AT5G17010, ZF14, NAC2, CYP81G1, TRM22, AT4G23720, HAC1, AT1G53980, GlcNAc1pUT2, AT5G67640, AT4G31020, AT2G21680, KCS8, ABCF2, AT1G75570, ETC1,
AT3G46690, ABR1, XI-I, AT3G01350, AO4, DAZ2, AT2G33680, AT5G46170, AT4G19720, LTPG1, CPA, AT3G06142, AT3G51540, AT3G03680, KUP6, MKK7, AT2G03140, AT5G18970, AT2G04480, AT4G40070, AT1G67120, AT1G02830, SQE6, SKIP3, AT1G24062,
AT1G56490, AST56, AT5G40450, AT4G28780, AT5G18037, TPL, AT1G66930, AT4G15700, AT3G27800, AT1G26921, MS2, SPS3F, PLC1, ACS5, AT5G03495, AT3G55190, AT3G54000, AT1G07120, AT1G76940, AT5G18090, ARAD2, AT2G33320, AT3G50300, AT1G14450, AT5G43420,
AT2G34820, AT3G29779, NAC095, AT4G36010, AT1G63010, SBPASE, AT5G58520, TPS04, TCP8, PEX5, LBD13, bZIP70, P4H13, AT4G00870, PFT1, AT4G24780, KNAT2, AT1G68250, AT5G15700, PHYE, KINESIN-13A, AT3G15518, TPR14, ZAT6, AT1G30750,
AT4G09500, RPS17, AT4G18110, CSLB01, AT5MAT, AT5G65030, ABCB15, ATUBC2-1, PAE1, CSLG1, AT3G57800, AT5G59305, ABCC1, NHL3, AT3G43180, AT1G29090, AT4G10955, TPPD, AT3G48745, RTL3, AT2G04570, AT1G75370, OLI2, AT4G08670, AT2G01275,
SIP2, CYP706A2, AT5G55140, NIC3, AT1G57690, AT3G45560, AT2G04100, UGE2, AT1G34545, chx28, AT2G18860, AT4G22240, PR5K, LACS4, SULTR1;2, AT2G15815, UBC6, HCF208, BBX28, AT3G51400, ZIP10, AT3G04997, AT2G37670, AT4G31960, SHH1,
AT4G33666, AT3G56277, AT1G27710, AT1G04670, AT3G26140, ISPF, ATL63, AT3G57840, AT3G56250, AT3G20720, LCR40, HAT9, AT5G27470, PDF1, AT5G19172, ABCG42, AT1G34250, MIR823, BEE2, CNGC9, AT1G78450, AT1G50180, AT4G19770, AT1G18960, REM22,
MIR166e, AT2G14500, KT1, AT4G08530, ROPGEF5, AT1G24620, AT2G02210, AT4G18340, AT5G37650, AT2G37220, AT2G29360, MYB74, AT1G05450, AT5G15948, AT4G39810, PBCP, AT4G19050, KNAT7, MAA3, GLTP1, CYP702A2, AT3G61680, AT1G49740, PGR5, AT2G32140,
AT3G19230, AT1G50750, AT5G41109, AT5G56075, XCP2, AT5G20670, AT3G61198, AT4G13710, AT3G57965, AT5G57700, scpl33, TCTP, AT3G54802, AT2G25520, AT4G17690, AT4G33820, AT5G01090, AT4G01150, AT2G45290, AT3G49200, AT2G19920, NUC-L2, PP2-A13, AT5G02540, GUT1,
AT5G17720, AT1G59880, COR15A, MYB56, MAPKKK19, IDL2, CYP708A1, AT5G15990, AT2G38365, AT4G15050, AT1G34030, AT1G68730, BOB1, PFA-DSP1, ERO1, CYP714A1, AT1G22190, AT3G24216, AT4G33070, AT1G34100, AT3G26100, AT1G47606, AT5G65207, AT2G43120, AT1G12870,
AT4G38552, GulLO5, AT3G05905, GPAT8, RALFL24, AT3G22520, AT2G02630, AT4G23050, NMT1, PPDK, AT4G08540, AT5G24970, SBP3, AT2G16450, IAA19, AT1G67400, HAL3A, ABCA3, AT5G31821, AT3G27950, AT1G05990, AT3G47490, GPT, AT5G64550, AT1G13490,
AT1G66990, AT5G47445, AT3G26782, AT5G09876, AT2G14510, AT3G47030, CIPK18, AT1G28327, PSAE-1, BRXL1, AFP3, AT3G45253, AT3G02340, CYP82G1, AT1G56620, PATL1, HIPL2, AT4G10507, RFR1, ARR4, AT4G28570, AT3G60328, AT1G54280, AT1G29870, AT1G59675,
AT1G48830, AT5G37760, AAP2, TBL2, AT4G08910, AT3G60410, AT2G14550, pPLAIIIbeta, AT1G15790, BAK1, AT5G05795, GTG1, POLGAMMA2, AT3G25221, AT2G35460, AT4G17080, TAP38, AT1G08790, CCT1, AT5G44260, AT1G33925, PYK10, AT3G14200, AT5G46780, AT1G53785,
PLL2, AT1G04360, POK2, MPK5, AT1G64680, AT2G22650, GATA9, AT3G16880, ASE2, AT5G58810, AT5G42680, AT1G09230, ACS11, AT4G24070, XTR6, AT3G28420, AT5G01150, XYL4, APL, AT5G42730, AT2G21440, AT1G54095, F8H, AT5G31804, AT1G16320,
AT2G36240, scpl44, AT1G28650, AT4G30050, AT5G06278, PIF4, AT4G08406, AT2G16760, DIN9, AT5G55640, AT5G54148, AT2G46662, MEI1, AT2G01330, UCN, RLP20, AT5G13200, LAS, HMA4, AT1G11608, AT1G03610, AT3G53680, AT1G20180, AT5G44065, AT5G16640,
AT3G60060, OFP2, SCL3, TSA1, BAP2, MUM2, SFR2, AT1G75550, UCC1, AT5G37160, AOX1B, UGD1, AT5G51840, ZML1, AT5G45180, YUC5, AT4G33565, AT2G35215, AT2G27670, AT4G20920, AT1G19835, AT3G57380, AT3G50290, AT3G27360, AT2G42750,
AT2G31425, AT2G28490, AT1G09170, AT4G20860, AT5G16550, GLN1;4, AT4G28790, AT3G50665, AT5G63630, AT3G22920, AT1G50330, AT3G45530, AT5G19440, AT2G39000, AT2G41330, PUM11, AT4G05340, KNAT6, MAKR1, PPC2, AT1G47300, TIF3C2, AT1G10810, AT1G61095, NCRK,
AT1G36050, LACS6, AT5G34839, AT2G24510, AT4G32760, AT2G17600, AT4G04460, AT2G26500, AT3G16560, CINV2, AT4G01640, AT1G28700, AT2G16190, PMS1, AT3G14960, AT3G43863, SARD1, CRK11, AT4G22980, RHS18, AT3G27250, AT1G07870, AT5G42410, CBSX3, AT2G34355,
VEL1, AT3G27210, AT3G52920, AT2G06930, AT1G68230, MSR2, PMDH1, AT3G60520, AT2G01610, AT2G39445, AT2G18465, ACR1, AT1G22430, MYB46, AT4G14272, AT2G16220, AT1G26400, GH9B6, AT3G01750, AT1G78850, AT5G33441, AT2G38152, AT1G67855, C2, AT5G27020,
CLE4, AT5G26090, MYB97, PSBP-2, AT2G24440, AT1G57740, AT5G56810, LCB1, HEXO1, EIF4A-2, ERS, AT1G16950, AT5G25800, AT3G44093, PYR1, RLP50, AT5G28635, AT5G14602, AT5G01440, DIS1, NUDT8, AT1G09280, AT4G37705, AT3G10820, CYP71B2,
AT5G25305, AT3G50755, GIK, AT1G01240, MYA2, AT3G23870, FdC2, AT4G00872, BME3, AT2G45730, AT1G15800, GolS4, AT5G24200, AT1G09750, LCR32, DET2, AT5G46440, AT1G31780, GIP2, AT4G27435, AT3G61035, SPPL2, AT1G11175, GAUT14, AT2G30090,
AT5G50970, PHO1, AT5G59600, PCK2, AT4G32680, AtSPO22, AT1G70960, AT5G37000, LARP6c, AT3G18230, AT5G25320, MCM5, MIR164b, CML30, AT5G15190, AT4G30910, AT3G47330, AT3G43220, AT5G38610, AT4G08108, AT3G06280, AT1G18191, AT1G79190, AT5G05880, AT4G25020,
AT3G62650, AT2G46550, AT5G37590, AT5G17980, AT3G47040, AT1G34050, AT1G80170, AT2G17723, AT3G42886, TET6, FKF1, AT5G55800, NAC073, CUL2, CYP702A8, RALFL32, AT5G49760, AT2G46100, AT5G05960, AT3G22600, AT2G03460, SK9, AT3G07070, AT2G31345, PIP1;5,
AT5G67020, AT2G21510, AT4G12010, AIRP2, AT5G57170, UGT88A1, MEE20, AT1G15385, AT3G24100, AT3G09020, CCMH, AT3G32387, MIR319b, AT1G48640, AT3G24640, AT1G42490, AT1G19086, NIG, AT2G23673, MIR156g, AT1G55450, AT3G13600, AT1G20990, SHV2, AT4G11950,
AT3G17110, AT5G42505, SUP, WRKY58, AT3G43950, AT5G22870, AT5G41710, NSF, AT4G05380, AT1G09650, AT2G31220, AT3G42800, RR21, AT2G30060, AT2G31860, TBL33, AT5G11620, YUC2, UGD2, LOI1, MPK14, ABCG9, AT1G55050, CYP81D5, AT5G62150,
AT1G05660, AT5G50136, AT2G29520, AT1G21990, EDA7, AT1G23240, AT3G24260, AT1G34520, AT3G11740, AT1G34500, MAD1, MAP2B, AT5G56400, MYB62, AT3G21791, AT5G32925, RPL16B, PI, AT1G63860, AT5G27830, AT4G33420, AT2G17530, AT5G08010, AT1G33490, AT5G26114,
AT2G34240, MAP70-1, PMI1, AT5G45840, AT3G11800, PUP4, AT5G55110, AT4G32930, NIT1, CKI1, AT4G14720, AT3G03270, AT2G31370, AT3G02200, AT3G55960, AT5G23970, AT3G46080, AT4G21250, AT3G32897, CRK31, BRG1, AT4G17670, AT4G30040, AT1G44840, ASG5,
AT1G10095, AT4G19150, CLE42, HXK3, AT5G22180, AT4G35905, AT3G10460, LUP1, AT5G41685, AT5G57720, AT3G45190, AT1G61050, AT1G75880, AT5G21110, AT2G11820, AT5G24890, FLA2, AT2G38823, AFB3, RBCS1A, CMT1, AT5G07215, AT5G44005, AT3G53550, FUT4,
AT1G75160, AT1G61440, AT5G55180, HB16, KIPK, AT3G49055, CPK25, AT1G74440, RLP40, AT3G25080, AT3G42434, KCO2, AT4G10200, AP3, ABCG12, AT4G30250, EXO70A2, SD2-5, GUS3, AT1G72110, GRP2B, EDA30, AT3G51090, AT4G22790, XRN4,
COB, CHX10, TRXF2, AT1G19010, sks5, AT5G01080, NAC007, AT4G30350, AT3G16350, YAB5, FAR5, AT5G15640, SUS4, NAC042, AT5G05330, AT1G51900, ASD2, PLL3, AT5G62720, PUP19, MIR847, AT4G15060, REN1, AT1G65170, AT3G60238,
AT4G02090, AT1G62981, AT1G19720, AT3G10405, AT3G42924, TPS11, LSH4, AT1G70820, ABCB7, ACA11, PUT1, AT1G75530, AT5G38130, DOGT1, MYB81, AT1G09250, AT4G15165, AT3G53980, AT1G34470, AT5G55900, ETR2, AT3G45760, BOP2, ABCC11, D27,
MAKR6, AT2G46308, AT1G72690, CLPB2, CYP72A9, BXL3, BUG22, AT1G09060, HVA22B, IAA9, AT1G04990, OCT3, AT1G26930, MYB60, AT3G23085, AT4G25160, BBX16, AT3G18330, FH8, AT5G52882, ACS4, AT2G24370, AT5G17730, BAT5, STO,
AT3G28155, MYB13, AGC1.5, AT1G01453, AT3G12710, AT5G28170, AT3G47410, NAC003, ROPGEF13, AT1G30070, AT3G62730, ATS1, MUS81, PP2-A11, AT4G12170, RTFL4, AT5G43680, AT5G27010, AT3G23090, AT2G33855, AT3G24360, FER2, AT4G09130, CSY2, AT1G33055,
AT4G29200, AT5G53110, AT4G19220, VPS24.1, GLU1, AT2G12646, AT1G10820, AT2G17710, AT1G16290, J20, AT4G33550, SQP1, AT1G25530, NF-YA8, AT4G31510, AT5G52930, AT2G40095, AT1G66660, AT5G41740, AT1G77730, AT1G11960, AT5G14110, AT1G52210, MPK20, AT2G07420,
AT1G71710, AT2G28315, AT4G33850, AT1G27560, AT2G45530, AT1G29025, ESP, AT1G74448, MYB9, DPMS1, AT1G62090, AT3G28193, AT5G46200, AT1G54850, AT1G04330, AT3G53960, AT3G28330, AT1G58410, ACD1, AT1G49975, AT4G17780, PAI3, BLH8, AT4G17370, TCH2,
AT1G33710, TIM23-3, VDD, AT5G60270, CAD9, BG3, ADR1-L2, AT1G52560, AT1G54750, AT5G66550, AT2G24390, PKT3, AT1G50450, BGAL1, DTX35, emb2742, AT5G43790, AT2G23270, AT3G26610, PP2-A14, AT3G09735, TBL4, AT4G14610, BGL2, PMAT2,
FHL, AT4G01410, AT5G60090, AT1G18382, AT4G39838, AT3G22770, ERF12, AT2G30560, AT3G29630, CBL7, AT3G60080, AT2G02830, AT5G10580, AT3G44264, CYP705A3, PHOT1, AT4G09540, CYP96A10, ABCG25, PMZ, AT3G27030, AT5G48740, AT4G17612, 5PTase14, AT1G23350,
PFK7, AT2G17845, AT1G30180, AT3G05350, AT4G21605, AT1G76250, HSL1, emb2184, AT2G24165, AT4G36420, AT4G00600, UF3GT, AT1G04501, AT1G24320, AT5G12270, ACX1, OZF2, AT4G28740, AT3G16800, ATRER1C1, RSL1, AT5G03700, AT3G58930, HCF173, PRK5,
PIRL1, FAH1, AT1G60300, DHDPS1, RPD1, AT2G33370, AT3G44006, AT5G52355, SNI1, AT3G22270, AT5G26692, AT5G55040, AT4G13530, AT3G05110, AOC1, CYCA2;3, AT3G18300, AT3G48209, AT1G31430, AT2G45120, AT4G23740, WAVE2, AT1G29465, AT3G42770, RSH3,
SOBIR1, MCM2, AT3G16851, AT1G02670, AT2G01800, AT4G36500, AT1G28323, CPL5, HPT1, AT3G02370, AT1G73875, AGL56, Cand8, AT3G13590, AT3G42550, AT1G63170, AT4G01575, AT1G19020, MLO13, ACS, AT1G19160, AT4G38540, AT5G55056, AMS, AT1G31380,
AT4G32440, AT4G00560, AT5G64505, AT2G25480, CYP83B1, RR18, AT1G51810, MYB64, AT5G41810, AT2G20080, CYP38, PSKR1, REV3, RGLG2, CCR4, U6-29, ACS2, CTF2B, AT1G72800, AT1G21260, AT1G33440, AT2G01810, OTS2, EXPA1, AT5G48657,
PERK14, AT2G34030, OPT9, WRKY19, AT1G14340, AT5G56880, AT3G20170, DJ1A, AT2G17170, AT4G29240, AT3G60710, AT4G00500, AT4G29950, AT1G58120, RBP1, AT2G23755, SWEET12, CYP71B8, AT2G01920, AT2G16595, OVA6, NPC4, AT5G38340, AT1G69760, AT4G26255,
AT5G67455, AT4G27360, AT1G36732, CAX1, AGD8, AT2G41970, AT1G14710, AT4G00780, UBQ1, AT3G05320, AT5G31122, SADHU5-2, AT3G58410, AT1G64107, MEB1, ARI14, AT5G23360, AT3G62180, GDU4, AT1G48405, AT3G53040, AT2G38350, AT1G33709, AT1G80910, AT3G46870,
LTP4, FAF2, AT4G10730, AT2G38520, AT3G45248, RIP4, AT1G57650, GER3, AT5G60260, AT1G11770, AT1G21925, AT2G01913, PFD6, AT1G30080, AT1G17790, MSL6, CER7, Nek7, AT5G48550, SQE2, AT1G23560, AT5G43520, CYP76C5, AT3G19200, AT5G18850,
SFP1, KEA5, AT4G14380, AT2G46940, AT1G79390, AT4G04730, AT1G21330, AT1G57670, AT1G28281, AT2G41150, AT2G01780, AT2G25210, AT3G08910, YDA, AT2G04080, BLH4, AT3G29340, PELPK2, RRF, AT5G46900, UBC29, AT4G22850, AT2G41440, DIR5, MIR172a,
AMT1;3, AT1G65810, HOL2, AT4G06479, AT1G75960, AT5G39532, AT5G42530, GLK2, FAR6, AT2G19910, PE11, AT5G66310, AT1G26797, CYP705A28, AT4G06652, AT4G31240, VTE5, PAO5, AT5G10410, APY2, PEX11D, AT3G21980, RLP22, FACE2, MYB117,
AT4G21445, PTAC16, AT2G03610, RR22, AT4G20330, AT1G13920, CAF1a, AT3G12540, AT3G53490, AT2G17110, AT2G37870, AT3G15330, AT3G51265, KCS6, AT5G64220, AT5G03870, AT2G18193, ACBP2, AT2G31710, AT2G16990, AT1G72570, AZG1, AT1G55030, AT4G26540, LECRKA4.2,
AT3G49190, TXND9, AT4G16810, AT1G09680, MYB6, AT3G46540, AT1G68140, AT3G58347, DRP4A, AT4G08280, AT2G28390, AT1G08340, AT1G53430, AT4G37235, HA6, AT4G24110, AT2G36260, AT1G48080, AT1G01930, HB21, MLO14, AT5G19900, AT4G17940, AT1G65483, AT1G30925,
AT2G40990, AT5G54860, AT5G07170, AT3G48070, AT1G25550, AT2G18970, PRK2A, SOM, AT3G62590, AT1G17300, AT3G53940, RABA5a, AT4G03030, U2.3, AT1G11620, ATBCAT-5, AT3G46570, WR3, AT4G05370, BRI1, AT1G36500, PUB9, SEOa, CYP86A2, LRX1,
SMC6A, TRM34, AT5G10620, AT3G46810, CBF4, DG1, AT4G09120, AT1G55880, RPI2, AT1G49290, SULTR1;3, AT3G45390, TPPC, PDF2.1, LEA14, AT1G16180, RLP11, AT1G69420, AT2G47870, MYB112, AT2G12475, AT5G56460, DOX1, AT3G26510, PHT1;6,
EXO70H5, AT4G19452, AT5G06610, AT2G22520, KNU, AT5G42850, GORK, AT3G24093, ddf2, NMNAT, AT1G20230, AT3G25430, UGE1, AT3G30280, AT1G77520, AT3G16220, OEP80, CYP708A3, TT5, UMAMIT14, AT1G55100, AT5G44010, PEX3-1, CRK7, AT1G20270,
AT3G45540, UMAMIT37, AT5G54200, LUL2, AT2G15325, AT1G62766, EXO70H2, AT1G47946, AT4G10500, AT4G23540, HAC12, VPS28-1, MLP-300B, AT4G08262, PDF1.2c, PHT4;2, CYP706A1, AT4G08657, ARI3, ARA6, AT3G02080, AT1G66780, AT4G19950, HB25, AT2G46600,
AT5G18640, AT1G29740, AT1G43900, AT3G17550, AT4G19930, AT2G18480, SK13, ABCG23, AT4G11930, AT2G30380, AT2G40910, AT2G21780, NTT1, AT1G30700, CYP710A1, AT5G13810, AT4G23510, CPR1, AT1G76780, AT2G23370, PNG1, AT1G20795, SDR1, AT5G18610, PEX12,
AT1G54200, AT5G51530, CSLB02, WRKY57, AT4G16000, COQ3, AT1G49900, AT4G18580, AT5G60460, AT3G11285, AT4G17700, AT5G14980, EML1, TOPP6, AT1G64600, AT3G16660, AT2G04260, AT2G02330, AT2G31335, E13L3, AT3G05950, CFM3A, AT4G01490, AT1G63220, AT1G66900,
MYB104, CER10, SRO3, AT1G29020, NPQ4, AT2G22890, AT1G03670, AT3G25290, AT2G35585, MIR837, AT5G61710, U2.6, MYC3, AT5G56990, AT4G00750, AT2G32350, AT2G43235, PSAG, AT4G15650, AT1G61420, AT2G48080, AT2G43745, AT1G06650, AT3G59120, AT4G29030,
AT4G06565, AT1G34420, AT1G44760, MIR416, AT3G08680, RUL1, PTR5, AT3G14830, AT1G51130, AT2G21480, AT1G28720, NIC2, AT4G00840, GA3OX3, AT4G25845, ARPC3, CYP71B36, AT1G80540, AT3G46700, CLV1, AT1G54955, AT4G06642, G18F, AT3G62570, SIP1,
GT72B1, RLP7, AT5G57510, SYP31, UPS4, XW6, AT4G17565, AT3G42178, SEU, AT1G72060, FAR4, NIP1;2, AT5G05320, AT1G06340, AT3G50674, AT4G11170, GFAT, AT1G68260, AT5G19473, MYB84, AT3G15240, AT5G15390, MGP4, AT3G27090, UGP2,
AT1G19810, AT1G32190, AT1G43781, TBL22, AT1G04350, MYB29, AT5G41614, AT3G01324, MDP40, QPT, AT3G28770, AT3G59240, FLA5, MOP10, AT4G21780, AT3G58400, AT2G32550, ARP2, AT1G35420, DAR5, AT5G04780, AT4G12380, CYP71B7, AT5G51180, BGLU18,
PKDM7D, AT3G29330, AT4G37420, RPL18, AAT, AT5G55780, AT5G52580, AT2G39490, AT2G20170, AT1G30940, CYP715A1, DMR6, ECHIA, AT1G33760, AT3G45330, AT3G53190, AT4G06494, RCA, PRMT4A, AT4G18422, AT4G10190, AT1G64290, AT1G10455, AT4G26701, AT4G29100,
AT1G65140, RGE1, AT1G28100, LTA2, AT2G33796, HDA6, ABCG17, ALDH2B4, AT1G29475, AT4G04601, FAAH, AT2G16840, AT4G31470, AT1G70880, TAF11, AT1G32390, MIR169b, AT5G03310, AT1G29460, AT2G17920, MED9, OTP85, AT3G51280, AT5G47306, AT3G58250,
AT1G18460, AT4G27900, AT3G56520, AT3G60560, AT4G05632, AT1G03440, AT2G17060, AT1G72490, RAC10, ABCI9, WRKY36, AT1G49050, CID9, AT2G42480, EXT13, HAM2, AT3G10430, AT1G78860, AT3G59710, AT2G39020, AT1G17780, AT5G53100, AT1G51890, AT1G33813, AT1G32460,
AT3G55890, AT2G44930, AT4G11745, AT3G28980, HIS1-3, AGL18, AT2G04860, AT1G76590, AT1G47610, PRK6, AOR, AT3G05300, AT1G10140, TBL37, ACOS5, RLP31, AT5G21030, MIR822, AT2G14220, AT1G44542, AT1G10220, MYB79, AT5G18490, AT4G16630, GulLO3,
AT1G51860, AT4G36790, HKL3, MYB54, AT5G45660, CSN5B, PRA1.G2, AT1G66345, FTRA1, CIPK19, AT4G39140, HA4, scpl25, AT1G48060, RLP55, AT3G58830, AT4G07915, AT5G16410, AT3G10030, AT5G14990, AT5G25850, RBP47B, AT3G20555, AT4G09940, AT1G26270,
SAG13, AT5G28000, GL3, ENODL18, CAMBP25, EMB269, AT1G29450, ASHR2, AT4G23460, GCT, SAL2, AT1G43666, AT4G18950, AT1G63140, KAS III, BBX26, AT3G44620, AT3G46990, AT3G42622, AT3G16850, GLIP3, AT3G52320, AT4G26055, BPC6, AT1G49405,
AT4G13100, AT4G04820, AT1G63300, AT4G07480, AT4G33710, RALFL19, LBD20, AT3G23750, AT1G23052, PMAT1, AT1G79620, AT4G31080, CYP79C1, AT2G15128, MES9, AT4G28815, AT5G66650, AT2G27410, AT3G12835, AT4G17800, AT4G19985, GolS1, EIL2, AT4G08740, AT5G34846,
MYBC1, DOF4.7, NYC1, ATL1F, AT2G35945, MYB76, AT4G22545, AT2G05530, AT3G45120, AT1G14260, AT4G27450, AT4G15040, AT3G24600, AT1G60380, PAP14, AT3G52330, AT5G47250, AT1G31960, CYP704A1, G3Pp2, AT3G27230, SERAT2;1, AT4G37900, UBA1, AT2G11778,
AT5G14210, AT5G37710, AT5G51490, AT5G23280, AT3G07170, AT4G02320, AT5G25330, TGA9, CYP71A25, AZI1, AT3G10590, AT1G30600, AT5G58412, AT1G07650, UXS3, AT3G24490, smB, AT5G39450, AT1G43020, PPa3, AT5G01320, AT1G26680, AT1G76530, NDB3, AT5G17900
